short metestrus
Mus musculus, Mouse Genome Informatics, Mammalian Phenotype annotations of single-gene genotypes

decrease in the length of the metestrous phase of the estrous cycle in female animals

Identifier: MP:0009047
Synonyms: decreased metestrous phase duration; short metestrous; short metoestrous; shortened metestrous
Parent terms: is a abnormal metestrus

Genes whose perturbation gives this phenotype (3):
- Gnrh1 (gonadotropin releasing hormone 1): Gnrh1<tm1.1Hjn>/Gnrh1<tm1.1Hjn> PMID:21368045
- Mirc33: Mirc33<em1Smoc>/Mirc33<em1Smoc> PMID:34135859
- Six6 (sine oculis-related homeobox 6): Six6<tm1Rsd>/Six6<tm1Rsd> PMID:21228153
